Organism: Homo sapiens
Source: Alliance of Genome Resources disease annotations
Evidence codes: IAGP association of genotype and phenotype; IEA electronic annotation

Associated genes (3):
- CHCHD2P9 (coiled-coil-helix-coiled-coil-helix domain containing 2 pseudogene 9): implicated via orthology, IEA based on Chchd2 (Dme)
- CHCHD2 (coiled-coil-helix-coiled-coil-helix domain containing 2): implicated via orthology, IEA based on Chchd2 (Dme) | implicated, IAGP
- CHCHD10 (coiled-coil-helix-coiled-coil-helix domain containing 10): implicated via orthology, IEA based on Chchd2 (Dme)

Disease: Parkinson's disease 22
A late onset Parkinson's disease that has material basis in autosomal dominant inheritance of heterozygous mutation in the CHCHD2 gene, which encodes coiled-coil-helix-coiled-coil-helix domain containing protein 2, on chromosome 7p11.2.
Identifier: DOID:0080504
Synonyms: autosomal dominant Parkinson's disease 22; CHCHD2-RELATED CONDITION; PARK22; Parkinson disease 22, autosomal dominant
Parent terms: is a autosomal dominant disease; is a late onset Parkinson's disease
